Disease: glomus tumor
Species: Danio rerio
Database: Alliance of Genome Resources disease annotations
Description: A hemangiopericytic tumor that is a mesenchymal neoplasm composed of cells that closely resemble the modified smooth muscle cells of the normal glomus body.
Identifier: DOID:2431
Synonyms: Glomangioma; Glomangiomas; glomus neoplasm; Glomus Tumors; glomus tumour
Parent terms: is a hemangiopericytic tumor; is a Vascular Tissue Neoplasms
Child terms with annotated genes: glomangioma (2)
Evidence codes: IEA electronic annotation

Associated genes (2):
- glmna (glomulin, FKBP associated protein a): implicated via orthology, IEA based on GLMN (Hsa)
- glmnb (glomulin, FKBP associated protein b): implicated via orthology, IEA based on GLMN (Hsa)
